Relations of Homo sapiens MMEL1 in MSigDB transcription factor motif sets, through Pathway Commons

MMEL1 has its expression controlled by ESR1; GATA1.